Set: ADAM spacer1
Species: Homo sapiens
Database: Enrichr library Pfam InterPro Domains
Set type: genes whose proteins contain a domain or belong to a family
Resource: ftp://ftp.ebi.ac.uk/pub/databases/interpro/

Genes (20):
ADAMTS1, ADAMTS10, ADAMTS12, ADAMTS14, ADAMTS15, ADAMTS17, ADAMTS18, ADAMTS19, ADAMTS2, ADAMTS20, ADAMTS3, ADAMTS4, ADAMTS7, ADAMTS9, ADAMTSL2, ADAMTSL4, ADAMTSL5, IPR010294, PAPLN, THSD4
